Organism: Homo sapiens
Source: Enrichr library Rummagene transcription factors
Set type: gene sets mined from supplementary tables of open-access papers
Resource: https://rummagene.com/

Genes (103):
- TKT (transketolase)
- IL4I1 (interleukin 4 induced 1)
- ACAD8 (acyl-CoA dehydrogenase family member 8)
- ABAT (4-aminobutyrate aminotransferase)
- DBH (dopamine beta-hydroxylase)
- LDHB (lactate dehydrogenase B)
- ADH1A (alcohol dehydrogenase 1A (class I), alpha polypeptide)
- GFPT2 (glutamine--fructose-6-phosphate transaminase 2)
- BBOX1 (gamma-butyrobetaine hydroxylase 1)
- EHHADH (enoyl-CoA hydratase and 3-hydroxyacyl CoA dehydrogenase)
- HAAO (3-hydroxyanthranilate 3,4-dioxygenase)
- BCKDHB (branched chain keto acid dehydrogenase E1 subunit beta)
- MCCC2 (methylcrotonyl-CoA carboxylase subunit 2)
- BCAT1 (branched chain amino acid transaminase 1)
- MAOA (monoamine oxidase A)
- ALDH3B1 (aldehyde dehydrogenase 3 family member B1)
- PRPS1 (phosphoribosyl pyrophosphate synthetase 1)
- NAGS (N-acetylglutamate synthase)
- AOC1 (amine oxidase copper containing 1)
- AANAT (aralkylamine N-acetyltransferase)
- ALDH1B1 (aldehyde dehydrogenase 1 family member B1)
- GPT (glutamic--pyruvic transaminase)
- CYP1A2 (cytochrome P450 family 1 subfamily A member 2)
- AGMAT (agmatinase (putative))
- ENO2 (enolase 2)
- AMDHD1 (amidohydrolase domain containing 1)
- IDO1 (indoleamine 2,3-dioxygenase 1)
- PFKM (phosphofructokinase, muscle)
- ASRGL1 (asparaginase and isoaspartyl peptidase 1)
- HPD (4-hydroxyphenylpyruvate dioxygenase)
- HGD (homogentisate 1,2-dioxygenase)
- DBT (dihydrolipoamide branched chain transacylase E2)
- GLS (glutaminase)
- AOC2 (amine oxidase copper containing 2)
- ALDH3A1 (aldehyde dehydrogenase 3 family member A1)
- GLS2 (glutaminase 2)
- ALDH6A1 (aldehyde dehydrogenase 6 family member A1)
- DNMT3B (DNA methyltransferase 3 beta)
- GCAT (glycine C-acetyltransferase)
- ACAT1 (acetyl-CoA acetyltransferase 1)
- PAH (phenylalanine hydroxylase)
- GOT1 (glutamic-oxaloacetic transaminase 1)
- PRODH (proline dehydrogenase 1)
- FTCD (formimidoyltransferase cyclodeaminase)
- GATM (glycine amidinotransferase)
- AOX1 (aldehyde oxidase 1)
- PSPH (phosphoserine phosphatase)
- CNDP1 (carnosine dipeptidase 1)
- DMGDH (dimethylglycine dehydrogenase)
- PSAT1 (phosphoserine aminotransferase 1)
- ADH1C (alcohol dehydrogenase 1C (class I), gamma polypeptide)
- KMT5A (lysine methyltransferase 5A)
- CYP1B1 (cytochrome P450 family 1 subfamily B member 1)
- AACS (acetoacetyl-CoA synthetase)
- CKB (creatine kinase B)
- SAT2 (spermidine/spermine N1-acetyltransferase family member 2)
- MDH2 (malate dehydrogenase 2)
- OXCT2 (3-oxoacid CoA-transferase 2)
- ALDH2 (aldehyde dehydrogenase 2 family member)
- ADH1B (alcohol dehydrogenase 1B (class I), beta polypeptide)
- LDHA (lactate dehydrogenase A)
- TPH1 (tryptophan hydroxylase 1)
- ALDH1A3 (aldehyde dehydrogenase 1 family member A3)
- HADHB (hydroxyacyl-CoA dehydrogenase trifunctional multienzyme complex subunit beta)
- CDO1 (cysteine dioxygenase type 1)
- MAT1A (methionine adenosyltransferase 1A)
- ALDOB (aldolase, fructose-bisphosphate B)
- MAOB (monoamine oxidase B)
- DDO (D-aspartate oxidase)
- ASPA (aspartoacylase)
- ALDH9A1 (aldehyde dehydrogenase 9 family member A1)
- TPO (thyroid peroxidase)
- CKM (creatine kinase, M-type)
- GNMT (glycine N-methyltransferase)
- IVD (isovaleryl-CoA dehydrogenase)
- PRPS2 (phosphoribosyl pyrophosphate synthetase 2)
- IDO2 (indoleamine 2,3-dioxygenase 2)
- CTH (cystathionine gamma-lyase)
- MAT2A (methionine adenosyltransferase 2A)
- ENO3 (enolase 3)
- PKM (pyruvate kinase M1/2)
- ALDH4A1 (aldehyde dehydrogenase 4 family member A1)
- TDO2 (tryptophan 2,3-dioxygenase)
- ALDOC (aldolase, fructose-bisphosphate C)
- ODC1 (ornithine decarboxylase 1)
- INMT (indolethylamine N-methyltransferase)
- PLOD1 (procollagen-lysine,2-oxoglutarate 5-dioxygenase 1)
- DCT (dopachrome tautomerase)
- NSD2 (nuclear receptor binding SET domain protein 2)
- LDHC (lactate dehydrogenase C)
- ACADS (acyl-CoA dehydrogenase short chain)
- HSD17B10 (hydroxysteroid 17-beta dehydrogenase 10)
- ALDH3B2 (aldehyde dehydrogenase 3 family member B2)
- TH (tyrosine hydroxylase)
- BCAT2 (branched chain amino acid transaminase 2)
- KYNU (kynureninase)
- CYP1A1 (cytochrome P450 family 1 subfamily A member 1)
- GAMT (guanidinoacetate N-methyltransferase)
- SETMAR (SET and mariner transposase domain methyltransferase)
- NOS1 (nitric oxide synthase 1)
- ARG2 (arginase 2)
- GLDC (glycine decarboxylase)
- PC (pyruvate carboxylase)

Set: PMC10338540-41416 2023 2282 MOESM2 ESM.xlsx-AA metabolism-Gene TEAD1
Study: PMC10338540
